Organism: Canis lupus familiaris
Source: Gene Ontology annotations
Aspect: biological process
Evidence codes: IEA electronic annotation

Genes annotated directly (1):
- ATP2B4 (ATPase plasma membrane Ca2+ transporting 4): involved in, IEA

Further genes annotated to more specific terms (33):
- CHRNB3 (cholinergic receptor nicotinic beta 3 subunit)
- RGS10 (regulator of G protein signaling 10)
- HRH3 (histamine receptor H3)
- CHRND (cholinergic receptor nicotinic delta subunit)
- LY6G6D (lymphocyte antigen 6 family member G6D)
- A0A8I3NJ68
- CHRNA10 (cholinergic receptor nicotinic alpha 10 subunit)
- CHRNB2 (cholinergic receptor nicotinic beta 2 subunit)
- CHRNA9 (cholinergic receptor nicotinic alpha 9 subunit)
- CHRM1 (cholinergic receptor muscarinic 1)
- GNAQ (G protein subunit alpha q)
- GNA11 (G protein subunit alpha 11)
- PSCA (prostate stem cell antigen)
- CHRNA4 (cholinergic receptor nicotinic alpha 4 subunit)
- CHRNA2 (cholinergic receptor nicotinic alpha 2 subunit)
- CHRNA6 (cholinergic receptor nicotinic alpha 6 subunit)
- LY6H (lymphocyte antigen 6 family member H)
- HRH4 (histamine receptor H4)
- CHRM4 (cholinergic receptor muscarinic 4)
- CHRM2 (cholinergic receptor muscarinic 2)
- CHRNB4 (cholinergic receptor nicotinic beta 4 subunit)
- CHRNA5 (cholinergic receptor nicotinic alpha 5 subunit)
- LOC102154767 (lymphocyte antigen 6G6e-like)
- CHRM5 (cholinergic receptor muscarinic 5)
- LY6E (lymphocyte antigen 6 family member E)
- CHRNA3 (cholinergic receptor nicotinic alpha 3 subunit)
- CHRNA7 (cholinergic receptor nicotinic alpha 7 subunit)
- CHRNG (cholinergic receptor nicotinic gamma subunit)
- CHRNA1 (cholinergic receptor nicotinic alpha 1 subunit)
- CHRM3 (cholinergic receptor muscarinic 3)
- CHRNB1 (cholinergic receptor nicotinic beta 1 subunit)
- LYPD1 (LY6/PLAUR domain containing 1)
- PRKCB (protein kinase C beta)

GO term: cellular response to acetylcholine
Any process that results in a change in state or activity of a cell (in terms of movement, secretion, enzyme production, gene expression, etc.) as a result of an acetylcholine stimulus.
Identifier: GO:1905145
Parent terms: is a cellular response to nitrogen compound; is a cellular response to oxygen-containing compound; is a response to acetylcholine
Child terms with annotated genes: acetylcholine receptor signaling pathway (33)
